Set: Gait, Drop Foot
Species: Homo sapiens
Database: Enrichr library DisGeNET
Set type: genes associated with a disease
Resource: https://www.disgenet.org

Genes (34):
COX6A1 DCAF8 EGR2 FHL1 GAN GDAP1 GNB4 GNE HARS1 HSPB1 HSPB3 IGHMBP2 INF2 KARS1 KIF1B L1CAM LMNA LRSAM1 MARS1 MFN2 MPZ NEFL PMP22 POLG PRX
RAB7A SBF2 SLC25A46 SOD1 SQSTM1 TDP1 TIA1 TTC19 TTN
